Chronic idiopathic neutropenia
Homo sapiens, DisGeNET, all sources

UMLS: C2267231
Class: Disease or Syndrome

Score below 0.1, mostly text-mined (10):
CSF3, CSF3R, EPOR, GFI1, HMGB1, IL10, TGFB1, TLR4, TNF, TET2
